SNU761
Homo sapiens, Harmonizome dataset CCLE Cell Line Gene Expression Profiles

cell line derived from liver (Cancer Cell Line Encyclopedia)

Set type: cell line
Association: gene-cell line associations by differential expression of gene across cell lines
Measurement: gene expression by microarray

High expression (418):
CFAP221, LINC00862, INF2, WDR13, CTTN, SERPINA5, APCS, TCIRG1, IGDCC4, DHDDS, CCN5, ACOX3, PTPRF, DNAJB2, ADAMTS10, UGT1A6, PITPNM1, DENND2B, NYAP2, C8B, ART4, IDUA, ARHGEF18, TMEM156, JADE1,
KLKB1, NUAK2, RANGAP1, STBD1, GABRE, ZNF281, MAOB, TUBA4B, AKT1, GRAMD1A, KIF3C, BMF, NDUFS8, ULK1, LAMP2, LTO1, LRRN2, IGFBP1, BAAT, FILIP1L, BICC1, IGF2BP3, CEP170B, CHKA, TM4SF4,
PKHD1, CRP, NCF2, FSTL3, PHKA2, F11, GC, SMCO3, CSPP1, ALDH3B1, RIC8B, NEURL3, PON1, PDGFB, PAPLN, SULT1C2, GALNT15, MTARC2, C3, CERS2, TGFB2, GPR108, ACSM1, PLPP5, CYP4V2,
ART5, ZDHHC17, IL11, ZXDB, CPQ, TPCN2, PGCKA1, TRAV13-2, LOC100507487, ZNF554, TMEM187, TRIM50, FBLN1, ANKRD1, ITPR3, SPINK1, ARHGEF40, ITGAV, MOSPD1, LRIG3, LEPROT, KRT12, AADAC, ETAA1, SPON2,
PLEKHH2, KLHL5, OVGP1, DYSF, PGRMC2, FLRT3, VPS16, GARNL3, OLFML2A, SLC15A1, MMP24, MASP1, CX3CL1, CCDC68, COL28A1, CLTRN, GPC6, OR7D2, HIF1A, TECPR2, ARSL, NSD3, SESTD1, PRKAB2, TBCE,
ORM1, SULT1C4, SLC14A1, ZSCAN29, EDA, KIF12, PTPRK, GNB5, LIPC, CTTNBP2, GCC2, SLC12A7, RRAGB, GSDME, PSG2, FNDC4, TMEM132A, C5orf46, ERICH5, GADD45B, TMEM37, AGT, SLC22A3, RELL1, FGB,
PROS1, ORM2, WWC2, WDR19, LOC100505912, PNPLA3, TRIM45, TMEM106B, RRAD, IGF2R, RASSF9, HSPG2, RAP1GAP2, LACTB, SEL1L3, PRODH2, ACSM5, PLXNB2, RAB9B, C5, LOC100506895, NAP1L1, FKBP1B, TSG101, GLB1,
SLC4A7, CNGA1, HPX, TAPT1, LMCD1, LOC401320, CHST9, AGRN, VNN1, SBF2, LINC00312, CYP3A5, APBA3, TACC1, SNX27, CORO1B, PROC, CCR3, MATN3, APOB, GLP2R, PSG5, CREB3L3, IGBP1, PLA2G4C,
TMEM68, OCIAD2, SULT1B1, ABCC6, HS1BP3, FGD4, LAD1, B4GALNT2, UGT2B4, F10, WBP2, HIBADH, POLD4, SLC19A3, FGG, ENAH, GPAM, TRAPPC12, COL18A1, ARHGEF16, CTSH, MAN2B2, HABP2, SLC30A10, ITIH2,
EPYC, UGT2A3, RETSAT, CYP2C9, KIAA0232, MORC4, HSD17B11, FLRT2, TLL1, NUP42, NR5A2, MAFK, LOC100130111, THAP2, FBXO3, CEACAM19, KRT20, C6, A1CF, APOC3, LOC100129550, TPCN1, ANKLE2, IER3, CHDH,
TAGLN2, ONECUT1, GNAZ, UNC5CL, INO80C, CCND1, PAQR9, MBTPS2, CACNA1H, CYP2C18, APOA2, MEGF8, PIEZO2, PITPNM3, LBP, AMPH, UBD, MAP4K3, SANBR, MAMLD1, SPG11, RAB9A, SERPINA3, REEP6, TTLL6,
NEDD9, SMPX, SERPINA6, VLDLR, PWWP3B, ZNF555, WWP1, SLC9D1, TRPM7, ZFYVE19, PCNX4, MUM1, NGEF, APOH, SYNE1, CREB5, SLC35D2, ALB, AMBP, SHC2, UEVLD, DAGLB, ELP1, TNFRSF21, GRIP2,
RASSF4, PPM1H, TMEM86A, LOC440028, ABHD3, CRIM1, NAV2, PPP1R12B, SETD7, FGA, TYRO3, F2, LYPLAL1, RHOU, CPEB4, PAWR, TMEM176B, NKAIN4, VTN, TTYH3, SERPINA1, FOXS1, KLB, GPKOW, TMEM65,
RGS9, RND1, OR12D2, BMP2, NEU1, SSPN, F7, SPTAN1, ASGR2, VIP, ARL8A, NDP, GSTM4, OSGIN2, RAB17, CCDC9B, TSHZ2, TRIP10, RNF19A, CPM, DAB2, HKDC1, ANG, AJUBA, GLIS3,
CSRP3, STARD9, CTPS2, SLN, LINC01554, CARD10, FADD, LEPR, TOP6BL, HACL2, SCARB2, AQP4, NXN, CREG2, C4BPA, TTC21A, RNF128, CLTCL1, DCHS2, INSR, TRAM1, SLC2A8, CPA6, TSGA10, CYP3A7,
LOC100507557, CLIP2, ANOS1, LINC00313, NID2, CCDC148, SMAD7, PLCXD3, CRYBG2, HNMT, TMEM140, CXCL8, PLEKHG3, RBP4, KRT80, PLA1A, DNM3, CDC42EP1, FMO1, UGT2B15, CD177, DPP7, PROX1-AS1, S100A3, AP2A2,
LOC100129935, AP3D1, SCN1B, ACKR3, MAPK6, TMEM190, PTPRH, PLD1, EHBP1, FLNA, RUSC2, SGCA, XIAP, FAM222B, LOC100422737, PRKN, CPZ, LHX1

Low expression (377):
MYL12B, TRMT112, NDUFAB1, TMEM126A, MTHFD2, DCPS, H2AX, TMEM126B, SLC25A36, SRI, OIT3, SNX11, DHH, PDCD6, NPHP4, TADA2A, TRAC, SEH1L, TMED3, UBE4A, MAK16, VDAC3, SLC45A4, GNAO1, SH3BP2,
COA4, MRPL48, VWA3B, ANKS6, STAG3L4, GLB1L3, SPATA31E1, NABP2, DNAJC19, TYW3, PANX3, COX5A, SPCS2, DYDC1, CHORDC1, MYO18B, MAPRE1, ALLC, MRPL21, BTNL8, SAMD15, UVRAG, PRPSAP2, HK1, CHEK1,
PTGES3, SGCG, PSMG2, SDHD, ZPR1, SGCB, DDX6, POLE3, PKHD1L1, CST11, RALBP1, SYNPO2L, TIMM8A, MAPK11, ZNF430, TMPRSS13, MAP3K5, FAM186B, FAR1, CSNK1A1, RAB35, EED, CASC2, SPMAP2, PYCR1,
AASDHPPT, LDHB, TCTA, ASNS, HMOX2, INIP, ZW10, PTPN2, FBXO28, LOC339975, FMC1, SENP5, FAM9A, LINC00173, IL4, LINC00473, POLB, LINC00471, CDK5R2, ZG16, CNOT7, PIGY, SFXN2, FXYD6, SMCHD1,
FNDC1, ALYREF, SF1, ODC1, C8orf58, TLR7, HCN1, CARTPT, SOX1, ICMT-DT, PYHIN1, MMP8, CIAPIN1, SPARCL1, SLC38A4, CSMD1, BTNL2, EMG1, USP14, ERI1, ANKRD18A, ELFN1, ZNF536, NPY1R, CWC15,
MEN1, AGXT, CRISP1, MSI1, NDUFAF8, HMBS, FBXL19-AS1, NOPCHAP1, SRPK3, SRPRA, ARK2C, DDIT4L, STK32C, PPME1, EMSY, PSMA8, DPYSL5, F13A1, BAALC-AS2, KCNH2, CMSS1, RCN2, MYOM2, NPAT, CECR2,
CBARP, SUMF2, PLCL1, NEUROD1, SULF1, SPCS3, LINC00184, SIRPG, DNAAF6, ARHGEF10, TLX3, UBE2NL, CHRAC1, ZNF202, DAPL1, PAPOLA, CCDC81, NDUFB2, HIKESHI, KY, TMEM59L, ADAMTSL1, TGM7, RBBP8, GREP1,
HINFP, KIF2A, TP53I11, MRPL1, ALKBH8, MTNR1A, MEPCE, RNF135, ANXA5, SIK3, DLGAP2, TYMS, DDIAS, MYLK4, TIMM8B, BUD31, SPIC, ARHGAP39, BAALC, TAGLN3, NDST3, UBR7, NKAIN3, H2AC17, MIR3682,
CEP192, GALNT13, PLCB3, H1-2, LRRC15, RHCG, BTBD1, H4C4, GFRA2, RPS3, SIRAL1, C6orf62, C11orf65, TTLL2, PPP2R2A, NDST2, TTI2, PIGP, STPG3, TRIM41, ITFG2, LOC284379, SNRPF, TERF1, TCEANC2,
NSF, MIP, BCKDHB, FUT4, PGLYRP3, POLR3D, SHANK1, SPATA18, LOC100505851, LOC100505797, CYP4F8, NLRP4, BCL7B, LOC100506172, H2AZ1, SH3PXD2A, POLD3, LMTK1, LOC100505555, ITPKB, PRDM9, LOC100506504, HOXD3, SUMO3, TMEFF2,
GNG4, MAT1A, TEFM, H4C2, ARMC1, NUDCD2, BCL7C, PDPN, SCGB2B2, PLPBP, PRPF4, CENPS, CADPS, SPOP, FAM124A, OVOL1, TMEM218, ESCO2, TIPIN, SNHG15, MAPK10, MEGF11, GOSR2, CLEC4E, OTUD4,
ARPC1A, TMEM145, BRIX1, LRRC3, PIK3R6, MAGEB3, MRPL3, MRPL47, R3HCC1, KCNK17, ATP5MG, G3BP1, NOL11, PHOX2A, MCF2L2, PECAM1, POSTN, CEP43, RXFP1, NDUFA8, TRAV25, PARL, CRACR2A, MED19, EXOSC3,
WNT2, OR14J1, POLR2G, RPTOR, NLRP7, SSBP1, NPHS1, ZFTRAF1, ERICH4, LINC00307, UBE2D3, GPT2, CMAS, RNF214, CNOT9, PCDHB11, SKP2, CDH10, PTCHD1, IL2RA, CTRL, TNFSF18, HOXC8, MTO1, ADGRG4,
MAGEA4, COMMD5, CBL, IL36B, BCCIP, CABS1, KDM4A, ABHD10, HBQ1, FCHSD1, IGHMBP2, GABRB3, DCTN6, CETN3, WNT8A, VGLL2, RXRG, PRELID1, SEM1, HMGCLL1, ZNF287, OTULINL, AP3M2, LOC100505498, ZDHHC16,
INGX, MRPL39, ZNF783, IPO11, CSF3, CLDN6, JCHAIN, COL20A1, PRDM5, ZNF280A, SCYL2, SELENOH, ZNF701, RAD23B, SOX15, ZAR1, PMS2P1, CLEC4D, ADCY2, TRAV13-1, SH2D1A, SMIM43, DSPP, KLHL12, FRMPD3,
H2BC9, CFAP47
